PLSCR3 (Homo sapiens): relations recorded in curated interaction databases

PLSCR3 interacts with ACTMAP (IntAct/BioGRID) [PMID 32296183]; AIPL1 (IntAct/BioGRID) [PMID 32296183]; ALG2 (BioGRID) [PMID 18256029]; C10orf55 (IntAct/BioGRID) [PMID 32296183]; C22orf39 (IntAct/BioGRID) [PMID 32296183]; CATSPER1 (IntAct/BioGRID) [PMID 25416956, 32296183]; CDH1 (BioGRID) [PMID 25468996]; COL8A1 (IntAct/BioGRID) [PMID 32296183]; HMGCS1 (BioGRID) [PMID 19953087]; HOXA1 (IntAct/BioGRID) [PMID 32296183]; HRAS (IntAct/BioGRID) [PMID 30194290, 30639242]; INCA1 (IntAct/BioGRID) [PMID 32296183]; KCNK3 (IntAct) [PMID 36012204]; KRAS (IntAct/BioGRID) [PMID 30194290, 30639242]; KRTAP11-1 (IntAct/BioGRID) [PMID 32296183]; KRTAP15-1 (IntAct/BioGRID) [PMID 32296183]; KRTAP19-6 (IntAct/BioGRID) [PMID 32296183]; KRTAP19-7 (IntAct/BioGRID) [PMID 32296183]; KRTAP3-2 (IntAct/BioGRID) [PMID 32296183]; KRTAP3-3 (IntAct/BioGRID) [PMID 32296183]; KRTAP6-1 (IntAct/BioGRID) [PMID 32296183]; LCE1C (IntAct/BioGRID) [PMID 32296183]; LCE2B (IntAct/BioGRID) [PMID 32296183]; LCE4A (IntAct/BioGRID) [PMID 32296183]; LCE5A (IntAct/BioGRID) [PMID 32296183].
PLSCR3 interacts with MAPKBP1 (IntAct/BioGRID) [PMID 32296183]; NAA10 (IntAct/BioGRID) [PMID 32296183]; NAA40 (BioGRID) [PMID 33916271]; NRAS (IntAct/BioGRID) [PMID 30194290]; NXPE2 (IntAct/BioGRID) [PMID 32296183]; PDCD6 (IntAct) [PMID 18256029]; PDE2A (BioGRID) [PMID 33087821]; PITX1 (IntAct/BioGRID) [PMID 32296183]; PLSCR1 (IntAct/BioGRID/HPRD) [PMID 16189514]; PRC1 (BioGRID) [PMID 31586073]; PRKCD (BioGRID/HPRD) [PMID 12649167]; RHOB (BioGRID) [PMID 31871319]; RIGI (BioGRID) [PMID 32513696]; RNF43 (BioGRID) [PMID 34702444]; RUNX1T1 (IntAct/BioGRID) [PMID 32296183]; S100A7L2 (IntAct/BioGRID) [PMID 32296183]; SMCP (IntAct/BioGRID) [PMID 32296183]; STK16 (IntAct/BioGRID) [PMID 25416956, 32296183]; TFAP2C (IntAct) [PMID 24835590]; TNIP3 (IntAct/BioGRID) [PMID 32296183]; TNS2 (IntAct/BioGRID) [PMID 32296183]; TRIP13 (IntAct/BioGRID/HPRD) [PMID 16189514, 25416956, 32296183]; WWOX (IntAct/BioGRID) [PMID 32296183]; ZIC1 (IntAct/BioGRID) [PMID 32296183].